GO term: positive regulation of striated muscle cell differentiation
Species: Macaca mulatta
Database: Gene Ontology annotations
Description: Any process that activates or increases the frequency, rate or extent of striated muscle cell differentiation.
Identifier: GO:0051155
Synonyms: up regulation of striated muscle cell differentiation; up-regulation of striated muscle cell differentiation; upregulation of striated muscle cell differentiation
Parent terms: is a positive regulation of muscle cell differentiation; is a regulation of striated muscle cell differentiation
Regulates: positively regulates striated muscle cell differentiation
Child terms with annotated genes: positive regulation of myotube differentiation (8); positive regulation of skeletal muscle fiber development (7); positive regulation of sarcomere organization (4); positive regulation of cell growth involved in cardiac muscle cell development (2); positive regulation of cardiac muscle cell differentiation (6)
Aspect: biological process
Evidence codes: IEA electronic annotation

Genes annotated directly (1):
- MESP1 (mesoderm posterior bHLH transcription factor 1): involved in, IEA

Further genes annotated to more specific terms (25):
ACTN3, ARRB2, ATP11A, BMP10, BMP4, CYP26B1, EDN1, GSK3B, IGF1, LMOD3, MAML1, MEF2C, MMP14, MYF5, MYF6, MYOCD, MYOD1, MYOG, PIEZO1, PROX1, RBM24, SHOX2, SMYD1, TGFB1, TTN
